Organism: Homo sapiens
Source: miEAA, miRTarBase mature

microRNAs (9):
- hsa-miR-1295b-5p
- hsa-miR-1912-3p
- hsa-miR-19b-3p
- hsa-miR-3127-3p
- hsa-miR-3130-5p
- hsa-miR-4482-5p
- hsa-miR-5591-3p
- hsa-miR-6756-3p
- hsa-miR-93-5p

microRNA set: RHEBL1
